negative regulation of protein import into nucleus
Gallus gallus, Gene Ontology annotations

Any process that stops, prevents, or reduces the frequency, rate or extent of the movement of proteins from the cytoplasm into the nucleus.

Identifier: GO:0042308
Synonyms: down regulation of protein import into nucleus; down-regulation of protein import into nucleus; downregulation of protein import into nucleus; negative regulation of protein import into cell nucleus; negative regulation of protein transport from cytoplasm to nucleus; negative regulation of protein-nucleus import
Parent terms: is a regulation of protein import into nucleus; is a negative regulation of nucleocytoplasmic transport; is a negative regulation of intracellular protein transport; is a negative regulation of protein localization to nucleus
Regulates: negatively regulates protein import into nucleus
Aspect: biological process
Evidence codes: IEA electronic annotation; ISS sequence or structural similarity

Genes annotated directly (1):
- CHP1 (calcineurin like EF-hand protein 1): involved in, IEA; ISS

Genes annotated directly: involved in, IEA (7):
CD36, YWHAE, YWHAB, UFM1, FERMT1, RAB23, MDFIC
